Organism: Caenorhabditis elegans
Source: Alliance of Genome Resources disease annotations
Evidence codes: IEA electronic annotation

Associated genes (1):
- mrps-22 (Mitochondrial Ribosomal Protein, Small): implicated via orthology, IEA based on MRPS22 (Hsa)

Disease: ovarian dysgenesis 7
A 46 XX gonadal dysgenesis that has material basis in homozygous mutation in the MRPS22 gene on chromosome 3q23.
Identifier: DOID:0080499
Synonyms: ODG7
Parent terms: is a autosomal recessive disease; is a 46 XX gonadal dysgenesis
